Organism: Homo sapiens
Source: Enrichr library Rummagene signatures
Set type: gene sets mined from supplementary tables of open-access papers
Resource: https://rummagene.com/

Labelled up (1309):
EIF2AK2, CADM3, OR5AN1, CD226, UBE2E2, EBF3, ZNF518B, GJD2, CA11, KLHL1, EFNB3, F13A1, FAM90A17, PRSS1, KIR3DL1, B3GALT6, CLDN12, UPF1, RGS14, PBX1, HLF, AK4P3, BCO1, MEIS3P2, NPY1R,
FKBP1A, CNOT4, SLITRK3, PCDH11Y, CAMK2N1, CAMK2A, ESYT3, CAMK2D, RIT2, SLCO4A1, GPR6, WNT2B, DDIT4L, MFHAS1, MTMR12, JAML, CD93, PLXNA2, CALN1, TCAP, GNG4, ADGRA2, BMERB1, QPCT, PARD6B,
TPRKB, LSM11, SCN1A, TRIM51, HOOK1, RNF207, TFDP3, NOL4, FAM163A, PLA1A, SMTN, CCDC149, RPRD2, MT2A, LYSMD2, LCN2, FOXQ1, KIF21B, NUFIP2, HCFC1R1, RAB9B, CBLN1, CELF2, SCYL1, ATP6V1C1,
MRGPRF, PPP1R14C, FAM90A27P, PDIA3, HOXB9, IGLON5, SFTPA2, BST2, PKIB, IQSEC2, LARGE1, CDK5R1, PDGFB, SYT6, LMO3, CERT1, SPATA2, DYRK1B, FGF17, ADAM19, SIPA1L1, CHD9, FOSL1, KCNV1, OTUB2,
PITX2, MAPRE3, GABRB3, TCERG1L, ADCY2, CORO6, GNAO1, DENND5B, DAZ4, TRIM47, JADE2, TIPIN, DZIP1, SEMA4A, LMO4, SSMEM1, FAM151A, PPFIBP1, AOAH, ZNF579, ZNF641, KIR3DP1, DUS1L, PLA2G2E, CDS1,
OR8G1, RAPGEF4, GABRQ, BDP1, MYRIP, ATXN3, MAP1S, CLGN, ATOH1, RPRM, MLXIPL, IL12RB2, CNR1, PTPRR, NRIP2, THY1, ATG12, BAIAP3, MAP3K9, LIM2, ELOVL4, CRTC1, PHACTR1, VASN, PDE1B,
PIP5K1C, TMSB4X, CEP152, NELL2, ADGRL1, RNASE2, ZNF804A, CLIP1, FRMD3, NR2F2, CCDC28A, UHMK1, RANBP3L, TUBA8, LNX1, HRH3, FBXL4, PA2G4, YWHAH, PKD1, ZBTB1, IL6ST, DNA2, CCL4L2, FAM90A9,
WFDC1, RXFP4, SLC17A8, DTX3, SLC12A1, GPER1, C1QC, TRNP1, LRRTM4, ABCA7, PPP6R1, CX3CR1, SLITRK5, TOX, PRSS3, ATP1A3, TMCO4, CGNL1, GLRX3, TRIM49D1, FMO3, STARD13, CTAGE15, ADCY9, DUSP26,
PLEKHA5, HAMP, SLC27A2, CYP21A1P, NPAS2, SPATA33, PDGFRA, OR10A6, IMPDH1, SPAG5, ISLR2, KIR2DL5A, KCTD16, PMCH, CDK14, ITGA8, CLEC3B, NR6A1, BMP4, AMIGO2, TFDP1, MYO15A, OR2M5, GCHFR, GPR180,
LINGO1, SLC38A7, PTPRT, MNDA, GRHL1, RAPGEF6, MEIS3, ERC2, CSRNP3, CNST, OR2M3, SORBS2, ABCC10, CCDC185, NLGN4Y, ITPKB, SLC6A2, RTN2, L1CAM, FBXO2, CACNA1C, ACTG2, CTAGE9, FAM90A10, PUS7L,
RAB3B, COL8A2, ADRA2C, ZNF710, CLDN20, PASK, DLGAP4, PTK2B, KCTD2, NOL9, SPTBN2, ORM1, RASD2, GPRIN3, GNL3L, CACNA2D3, STX3, TREH, CBFA2T3, F12, C1QL4, KCNA5, SLC24A4, CTAGE4, XKR4,
TYW3, ACTR6, OR2M2, IFIT1B, ST8SIA1, CCDC146, TYRO3, SRP19, CASKIN1, EDC3, CCL4L1, TRIM49D2, FAM90A23, RPS4X, NLGN4X, UNC79, MAPKBP1, SYN1, HSD11B2, MIA2, ZNF90, GBGT1, GAREM2, LRATD1, XPNPEP3,
NISCH, GDPD5, SLC30A4, RUNDC3B, KIR2DS4, ZNF595, RUNX1T1, CPNE4, DOK6, DDX3Y, NEDD4L, RASA2, CHRM3, CAMK2B, SLC29A1, KIR3DS1, LGALS9C, GLS, ELK1, ADH1A, RFPL1, FCER1G, C2CD2L, ANKRD11, RTF1,
DISP2, VSIG4, FLT3, TGFBRAP1, UROS, SEMA6C, CST11, METTL5, VPS13D, RGS7BP, CADPS, CEP112, ANXA11, TREML4, PTMS, TRIM51G, KCNG1, CENPF, ACTL10, SVOP, GABRB1, JAKMIP3, CHGA, SATB2, MRGPRX3,
PRDM8, CA7, ATP2B4, CCNY, CIT, ZNF708, SFTPA1, MYO9A, OBP2A, RGS18, ZNF726, KCNE4, CEP97, CHI3L1, TGM7, SHROOM3, ORAI2, SCN2A, PPTC7, SLC25A22, NAPG, RYR2, HYAL2, HTT, CAMKV,
NRIP3, FLRT3, LRRC7, PLEKHS1, GDF3, PDZRN4, GALNT17, BASP1, FILIP1L, HTR2C, OR6Y1, GTF3C1, RFPL3, PNMA8A, OR5AP2, ARL4A, ANKRD34C, SLC22A12, IQUB, MAP1B, MLIP, ARHGAP26, TRIM43, PTCHD1, HCK,
LRRC4C, NT5DC3, OR5AR1, OTUD7A, RERE, LYZL6, CABYR, SLC38A10, CIC, RSPO3, MYH6, HOXA2, FAM47A, DUSP19, PRDM14, DIAPH1, IL13, PTH2R, COL19A1, RAB3GAP1, JPH4, GRIK5, UBE2O, USP9Y, S100A3,
NR1D2, DAAM1, PTGDR2, CLSTN2, PBX4, SNX31, CARMIL2, DCBLD1, SARM1, SLC17A7, ZNF148, EN1, DRD5, LRG1, FURIN, FPR1, VRK3, REP15, ATL1, TTC39A, ATP8A2, KIAA1549L, FAM90A15, YPEL1, GMIP,
FBXL16, EPB41L4A, BSN, AQP1, MARK2, KISS1R, FAM90A5, ANGPT2, DEPP1, GLRA2, MTCL3, CXCL5, MS4A5, PRH2, FXYD6, IL27RA, ELFN2, CD163, NTNG2, PPIL6, CAMK1G, SLC67A2, AGMAT, ZDHHC18, BRMS1L,
ABHD14A, SIRAL2, PPFIA3, IRAG2, DPF1, GPR75-ASB3, PRKCE, TTYH3, SPINT2, ZNF117, FAM90A18, CACNA1F, CDHR1, SRC, CPNE9, DGKG, MAP2, TRH, MYH11, MCRIP2, SYT3, MAPK7, TMEM121B, NUDT11, KDM5A,
GLI2, OR2T5, ULK3, MRAS, FBXO31, PRSS3P2, SLC10A4, OXT, TMCC2, MVB12A, FGR, AHDC1, BEND4, ARPP21, FAM90A20, GK5, GFOD1, RALGPS2, CDH12, ABCG4, PITPNM1, OCRL, ATG13, BLCAP, TDRKH,
NEUROD1, NRG3, GPR84, CTXN1, ZC3H12B, TRIM49C, ZNF324B, PYHIN1, SIGLEC16, KIR2DL3, MEIS3P1, ANO3, TTBK1, FHDC1, SERPINB5, HSPB2, TRPM5, PKD2L2, SEMA4F, PLPPR2, C4B, CAP2, CLIC5, OR2M7, TAT,
SLC4A3, CNNM1, ZDHHC11B, LIN28B, SYT17, SELE, MCEMP1, TRIM49, CRYZ, SLC29A2, FAM90A22, SLC25A38, PKD2L1, RNF115, DAZ3, CUX2, MKI67, WDR64, ILRUN, JMY, KCTD4, MPZ, MCUR1, EPHB6, CARTPT,
CAMKK2, SAMD4A, CD59, MBOAT7, TAOK1, TRIM64, ARHGAP32, FAM90A24, HPCAL1, PPP3CB, EIF1AY, FAM47B, KLK7, VSIG10L, MTHFD2, PRKG2, RASA4, HOXC12, UBQLNL, PCDH19, ASB3, NCDN, PLAC8, JPH1, VIP,
GLRX, UGCG, LRRFIP1, SOWAHA, KIF3C, S100A4, GIT1, VIPR1, NFAT5, TNFRSF11B, TRIM77, CYP21A2, TRPC4, PRICKLE2, RIMBP2, OR8K5, PYGM, FBXL2, MYBPH, AKR1C1, CEACAM21, PLXNA1, CCDC91, TLCD4, ERICH3,
FKBP1C, PPARGC1B, TRPV2, GUCA1ANB-GUCA1A, NFU1, NECAB2, TPM2, GAP43, OR10C1, NPFFR1, GMEB1, KIF5B, CRHBP, KPNA6, LELP1, GUCA1A, SST, DLK1, DDR2, PRB3, CPEB3, EPHA5, SLC7A6, RBM48, DAZ2,
CCDC116, KRT17, EPB41L1, FRRS1L, KIR2DL5B, PDZD4, BCL11B, NTAN1, SLC9A7, NEFL, N4BP2, OR9Q2, CTAGE8, SSBP3, SPIRE2, FAM90A16, CDK5R2, CCDC198, ANXA3, LRFN2, KCNJ6, COX7B, CHSY3, RXFP1, PSMG1,
SCIN, SV2B, KIR2DS3, EID2, AKR1C2, DENND1B, FBXW7, ZYG11B, RIMS3, ITPKA, STAB1, HGF, ETV1, PPP3R1, MBD3, SYNPR, NOC2L, KCNA4, CERS1, PPFIA2, NGB, GRIN3A, HTR4, ZNF490, ACTN1,
DOC2A, CCL4, GPR88, FAM149A, RAD21, SPAG11B, CACNA1H, DAPL1, TAFA1, NOVA2, HMGCR, LRRN2, HPCAL4, CCK, CDH18, TMEM132B, NOG, TRIM64B, GABRA6, GDA, SPINK5, SYNGR3, CYFIP2, DLX1, PWWP3B,
PROSER3, DENND1C, XK, EIF1AX, LHFPL5, PCSK1, PDE8B, SIGLEC14, GALR1, RUSC1, MTSS2, ZNF346, KCNN1, NWD2, CELSR3, TFAP2D, AWAT1, PDE2A, INPP5E, FAM167B, KALRN, ITIH4, COL11A1, KIR2DS5, NEUROD2,
IRAK1BP1, FAM3D, FOXD4L1, DPP6, ISLR, FAM90A12, IL17RB, RASD1, AFF3, SOD3, NPTXR, DDN, DRC4, ABLIM2, CCDC6, H2BC1, PPFIA4, CASP8AP2, SOFU1, KNOP1, SLIT2, SLC6A17, SYP, SLC7A11, ARL11,
ELAVL1, SERPINA5, PLPPR5, KLRG1, PCDH11X, LAIR2, KHDRBS2, MAST1, TOM1, NR0B2, EPB41L4B, ASPHD2, ADORA2A, BCL2A1, FAM117B, RNF133, LRIF1, GPNMB, CD27, KCNB2, TLE5, PLA2G5, LGALS9, MT1X, AKR1C3,
GABRA5, ZFYVE28, RFPL2, MZT2A, NXPH2, GSTT1, OVCH2, ADCYAP1, LRP8, KIR2DS2, FRAS1, TRIM43B, H2BW1, SMPX, TOGARAM2, FGF13, PGM2L1, MPP4, FAM81A, MPP7, AP3B2, MSL3, HAPLN4, CACNG2, SERPINA1,
GADD45A, ELP1, ARHGAP36, WFDC5, GPRIN1, KCNMA1, SOSTDC1, ANKS3, MZT2B, HELZ, LZTS1, MRPL35, PMCHL1, MRGPRX2, RBFOX2, CRACDL, TAC1, NTF3, PEG3, MPZL3, CALB1, CHORDC1, C1QA, SLC7A8, TRIO,
FAM90A14, RASEF, CYP7B1, IL18R1, PRB4, NKD2, DLG2, HS3ST2, CLTB, CHST1, JPH3, THBS1, AJAP1, LSAMP, PAK1, RBFOX1, DBH, NTSR1, RORB, CTAGE6, SESN1, SLC5A3, NRGN, PLS1, ZNF454,
CACNG3, FOXD4L5, JAKMIP2, ADGRL2, RASAL2, DDX54, MYH7, RUNDC3A, GPR83, SERPINB11, ADH1C, KIR2DL2, FAP, NUDT10, SOD2, SLC52A3, CAMK1D, PTGES, ZNF398, AK4, IFI30, UNC13C, IL6, RPS6KL1, CLMP,
RNF150, LDAF1, CAMK1, POLN, HS3ST3A1, ARHGEF3, GLP2R, CDC42EP3, CHRM5, CHRM1, SIN3B, SNAP91, ASB6, TH, TRIP13, DEAF1, GABRA3, SPAG11A, SLA, BCHE, ITPRID1, CPEB4, ZNF732, CD14, TEAD2,
TEF, P2RY13, MAP1A, CCL2, NPTX1, PMCHL2, COL22A1, SERPINA3, CHAC1, EXTL3, HLA-DQB1, SMG5, PTPRO, VNN1, SNRNP48, STOX2, MS4A10, SLC46A2, KCTD12, ATP2B1, APC, ZNF609, DUSP8, DBNDD1, KCNK18,
SETBP1, INPP4A, TTC9B, FAM13A, WNT3, BUB1B-PAK6, PRKCB, CAMK2N2, C4B_2, KIAA0513, HPCA, UTRN, RFPL4A, PRRG3, GON7, OR52N2, SELPLG, NANOS1, DLG4, TDRD9, CCDC3, SYT13, CMTM8, ECT2, TLR2,
DMTN, NPPA, LCN15, EPM2AIP1, PTPRN, VASH2, FAM43B, MTHFR, PTPRU, IPO8, KCNK12, NAP1L2, TMEM130, NDUFS1, SIGLEC5, SPIN1, PSD3, DPP9, FOXD4L3, ADAM28, GABBR2, UBAP2L, OPRK1, KLF2, NIBAN1,
PPP2R5E, SLAMF8, MCTP1, NKIRAS1, WFIKKN1, TMEM132D, BAIAP2, TMEM217, PARVG, CELF5, NCOA5, SIGLEC10, ILDR2, ACTRT1, LINGO2, ISG15, UNKL, UTY, OR2T29, ZNF605, AGFG1, GUCY1B1, ASAP1, VAV3, OXTR,
SYBU, BEGAIN, KRTAP12-2, WDR97, PMAIP1, HGFAC, IKZF4, APLN, OMP, KRTAP12-3, PIRT, CXCL6, FAM180A, DACH2, CPLX4, FGF2, PRB2, ZNF827, TRIM49B, PPL, CDH8, SRRM4, MMAB, PRKCG, ORM2,
CHMP7, RASA4B, KIF17, SIGLEC11, CEBPE, KIF5A, FOXD4L4, KIR3DL3, LGALS9B, LMO7, CACNA1E, SCN9A, SMYD1, RHBDL1, GDAP1L1, CPLX2, THOC6, SGTB, KDM5D, CDON, KCNB1, PDYN, PAK3, UBALD1, RFPL4AL1,
ADAMTS19, CTAGE1, SLC18A2, SPATC1L, INS, NAGPA, TINCR, RALYL, OR2T4, SH2D1B, HLA-DQB2, KRT222, PRH1, NUPR1, AKTIP, ELAPOR1, FRA10AC1, RASL10B, MARK1, HS6ST1, BRD4, PDPN, RASL11B, LPL, MAPK13,
SLC17A6, SCAMP5, ANKRD22, PFKP, LAIR1, MAGEL2, RPS23, KIR2DL4, TLL1, FRMPD4, CORO2B, PRICKLE1, STMN2, CCNF, SPHKAP, FAM90A7, UNC5A, PIANP, CMIP, SELL, DNM1, PCDHAC1, FAM47C, IFIT1, CISH,
MAP4, VSTM2L, STOML1, CKM, ATP6V1C2, RAB6B, GRM4, ZNF280B, ZNF718, CYB561D1, GRIN2B, EMX2, LYVE1, FXYD3, RNF24, CPNE5, TMEM217B, AKR1C4, NR4A2, PPM1E, ZNF382, PID1, HOMER2, FAM90A2P, NAPB,
GPR142, CELF3, GABRE, GPR85, WNT10B, CACNB4, IL34, XTBD1, ZER1, CHPF2, ZNF716, AFF2, COLEC12, TPD52L1, ARG2, PROM1, ADD2, TMEM220, NAPRT, SLC8A2, FAM90A13, ENC1, SYT4, LHX8, ZC2HC1A,
ZP2, NHLH1, GSK3B, CNIH3, NHSL3, DEFB125, SEMA5B, NCKAP1, FAM90A26, SLC6A3, RPAP1, PPP1R9B, KIR2DP1, CADM1, RDH12, SYN2, CEMIP2, C4A, PAFAH1B3, ALX1, HYAL3, MAP2K1, EMX1, PLPP7, SCGN,
MC4R, ICAM5, PTPN4, CALB2, SLC4A11, ZBTB46, TMC1, ABTB3, KIR2DS1, S100A8, CTSA, USP31, RAB26, FAM90A8, RIMS2, TMEM74, TLCD3B, MTCL1, IFFO2, SHC3, ZNF324, PRSS2, RP1L1, ARHGDIG, FAM47DP,
SIRAL1, GRK3, MEF2C, ADH1B, KIR2DL1, S100A9, ALKAL2, SAMD7, PRB1, RYBP, CREG2, H1-7, FXYD6P3, COL5A3, BAG4, ELAVL4, IRF2, CNTNAP5, KIR3DL2, FSTL5, CADPS2, SFMBT2, ZDHHC11, DAZL, RIN1,
SLC25A43, TSHZ2, OR2B11, LONRF2, SLIT3, ENTPD4, ETNK2, OBP2B, FAM90A1, OTUD4, PIK3R2, RARB, FOXD4, DAZ1, PLEKHG2, SLC35D3, OR7A10, SLC2A13, LRRC3B, CNIH2, GRM2, NDST3, GRM1, NXPH1, SLC39A12,
NSL1, SLC29A4, PRG2, TRIM64C, RNASE3, NAPSA, TAF1B, MYO5B, FOXD4L6, USP43, MGAT5B, OR7A17, HRK, HRH2, TOLLIP, CCDC34, RGS17, ZNF385B, SMC1A, C1QB, NOS1AP, CAMTA2, CAMSAP2, ZNF728, FAM90A19,
PAK6, HTR2A, DLGAP2, CRYBB3, CYGB, CCNT1, CEP19, PGBD5, LRRN3

Gene set: PMC4149353-pone.0102909.s002.xlsx-Cortex PD UP-Symbol
Study: PMC4149353
